pyruvate dehydrogenase (acetyl-transferring) kinase activity
Gallus gallus, Gene Ontology annotations

Catalysis of the reaction: ATP + L-seryl-[pyruvate dehydrogenase E1 alpha subunit] = ADP + H+ + O-phospho-L-seryl-[pyruvate dehydrogenase E1 alpha subunit].

Identifier: GO:0004740
Parent terms: is a protein serine/threonine kinase activity
Aspect: molecular function
Evidence codes: IBA biological aspect of ancestor; IEA electronic annotation

Genes annotated directly (3):
- PDK1 (pyruvate dehydrogenase kinase 1): enables, IBA; IEA
- PDK4 (pyruvate dehydrogenase kinase 4): enables, IEA; IBA
- PDK3 (pyruvate dehydrogenase kinase 3): enables, IBA
